# positive regulation of phospholipase C-activating G protein-coupled receptor signaling pathway

Organism: Gallus gallus
Source: Gene Ontology annotations
Aspect: biological process
Evidence codes: IEA electronic annotation; ISS sequence or structural similarity

Any process that activates or increases the frequency, rate or extent of phospholipase C-activating G protein-coupled receptor signaling pathway.

Genes annotated directly (2):
- GRP (gastrin releasing peptide): involved in, IEA; ISS
- PRKD1 (protein kinase D1): involved in, IEA

Identifier: GO:1900738
Synonyms: activation of G protein signaling, coupled to IP3 second messenger (phospholipase C activating); activation of G protein signalling, coupled to IP3 second messenger (phospholipase C activating); activation of G-protein coupled receptor signaling pathway coupled to IP3 second messenger; activation of G-protein signaling, coupled to IP3 second messenger (phospholipase C activating); activation of G-protein signalling, coupled to IP3 second messenger (phospholipase C activating); activation of PLC-activating GPCR signaling pathway
Parent terms: is a positive regulation of G protein-coupled receptor signaling pathway; is a regulation of phospholipase C-activating G protein-coupled receptor signaling pathway
Regulates: positively regulates phospholipase C-activating G protein-coupled receptor signaling pathway
